Organism: Homo sapiens
Source: Enrichr library BioPlex 2017
Set type: proteins that physically interact with the named protein or belong to its complex
Resource: http://bioplex.hms.harvard.edu/

Genes (11):
ZC3H18, RPL7, RPL18A, FGF3, ZNF324B, NOP53, TSPYL6, SET, CSNK2A2, MXD3, TSPYL1

Gene list: TSPYL2
